Organism: Rattus norvegicus
Source: Reactome, Enrichment Map gene sets
Note: members projected from human orthologs

Genes (45):
Hnrnpc, Nup210, Nup98, Cbx2, Nup214, Nup160, Rae1, Cbx4, Nup107, Nop58, Nup37, Ndc1, Nup85, Phc2, Ube2i, Tpr, Bmi1, Nup153, Pcgf2, Nup155, Hnrnpk, Nup88, Sumo1, Nup62, Nup93,
Aaas, Ring1, Nup42, Nup188, Ranbp2, Nup43, Sumo2, Scml2, Nup58, Nup133, Nup50, Phc1, Rnf2, Phc3, Nup35, Nup54, Sec13, Nup205, Pom121, Cbx8

Pathway: SUMOylation of RNA binding proteins
Identifier: R-RNO-4570464.1
